# DDIT3 (DNA damage inducible transcript 3)

Organism: Homo sapiens
Source: ChEA3 tissue library, brain
Content: genes co-expressed with the factor in samples of this tissue

Co-expressed genes (300):
ANHX, OR10G8, CTD-2012B7.1, GAPDHP42, C2orf69P2, TRGV9, RP1-200G19.1, ZCCHC8, ARMH4, CTD-2290C23.1, RP11-1174L13.2, SGCG, CLEC20A, DUSP12, ACTBP7, HTRA2, TCN1, LTV1, ZNF77, PSMC4, HNRNPA3P11, DGAT1, CTC-563A5.4, RP11-182I10.2, DAAM1,
ATG13, RP11-359P18.5, BOD1P2, SH2D3C, LZTR1, GUSBP6, ATP5PBP1, AF228730.13, CTD-2530H12.5, RDH12, BIN2P1, BRME1, ACTR3BP3, EIF1, ZNF625-ZNF20, GARS1, PCOTH, AC009060.1, FHIP2A, CICP16, CNGB1, NDE1, GSTA8P, FBXW4P1, HOOK2,
ORC1, EPGN, GK2, CTD-3138B18.4, NLRP5, APOC4, TSPY14P, CALHM1, SIRT7, CCNT1, LAMTOR3P2, KCTD9P3, RP11-754I20.3, RP11-303G3.9, IGHV4-59, RP11-411G2.1, LSP1P1, AC093166.3, SHMT2, TRIB3, ATF5, AC068135.1, CTC-359D24.3, APOC4-APOC2, IGHV7-81,
RP11-622J9.1, TNRC18P2, MAD2L2, PABPC1P7, ZNF48, NMNAT1P4, MARS1, CHRM5, RNF214, HERPUD1, HNRNPA1P35, ENSAP2, NOP16, ULK4P1, SLC46A2, PABPC1P8, MIDEAS, CHAC1, ASNS, GRK7, DHX8, PABPC1P12, CEBPB, IL15RA, IZUMO1,
RP11-512F24.1, DNHD1, ATF4, TMEM236, KIF25, IFT20, ABC7-42418200C9.1, RP11-1072N2.4, RBPJL, SPRR2E, RP11-93K22.1, FBXO45, LCE2C, SYNRG, RP11-162D9.1, CCN5, PARP1P2, ALOX15B, DDX11L10, CTD-2027G2.1, EZH2P1, OR2L1P, RP11-295P9.13, HMGB1P22, CLEC4G,
AC004824.1, AC004824.2, RP11-702F3.2, PRR34, MTFR2, ADSS1, MIA2, OR9H1, RPL5P19, ARF4, XBP1, TLCD2, IZUMO2, TMEM40, LGALS9C, OR52L1, ATF3, RP5-966M1.7, SIRT3, RP11-644F5.10, NPIPB1P, SRGAP3, BNIP3P37, PCK2, C7orf25,
TPI1, HMGN2P28, MTND3P25, AL662852.1, AL929561.1, BX248413.1, CR388407.1, CR547123.1, CR933783.1, AL023875.1, AC013399.3, ACTG1P9, SLC3A2, OR8S1, RP11-588F10.1, NOP10, OR51AB1P, THOC5, UNC13B, DUSP10, YY1AP1, AC018512.1, RP11-136I14.3, BRI3, REEP4,
AK2, NCAPD2P1, CTD-2666L21.3, TAS1R2, PCDHB16, EIF1B, SESN2, NDUFA5P12, EXOSC8, SOX15, RP11-83A24.1, CTD-2165H16.3, HSPA9, RP3-399J4.1, RP11-483G21.3, G6PC3, KNG1, DNAJB7, ZNF433, RP11-44F14.1, NCF1, RP11-648L3.1, SEC14L4, TMEM267, AGR3,
RFPL3S, DUOX2, OTUD1, EIF1AD, ANKRD49, LRRC75A, ATP8B3, MPLKIP, ZNF561, APCDD1, AC006026.1, EIF4EBP1, RPS2P41, RBM4, ABHD16A, PTP4A2P2, ADGRE5, MRPL51, DEDD, HNF4A, GDF15, LINC01347, SPATA17, ABCC6, RP11-58E21.1,
ABCF1, RPL41P2, ZFAND2A, SLC19A4P, RP4-764D2.1, PI4KAP1, ERP29, YARS1, PTGR2, RP11-259P6.3, SENP3, PIWIL1, LPO, LRRC37A14P, OR56A3, SLIRP-OT1, GPCPD1, FAT3, RSL24D1P9, C20orf96, MORF4L2P1, SERPINB11, RP11-496B10.1, C2orf15, PCDH19,
XXBAC-BPG32J3.22, AE000658.25, COQ6, NDUFA9P1, FBXW10, BEND2, DPF2, C5orf15, SLC35B1, PSAT1, DIABLO, LAMTOR4, SELENOK, CD276, COX6A1, BSND, ABHD14A-ACY1, OR51H1, TARS1, ATP6V1G1, RPS3AP9, RP5-994D16.11, ADAM21P1, DNAJC25, OR52E4,
CASP10, TSPYL3, GCSHP4, SIGLEC10, MUSK, RP11-670E13.3, RP11-927P21.5, UBAC1, PSMD9, BUD31, CYP2B7P, PABIR1, SARS1, RP11-571I18.2, CCDC181, CIITA, RP11-552E4.2, HMGN1P10, ADCK1, FCAR, DDIT4, UBXN8, GPATCH3, HSP90AA4P, CTH
